Organism: Candida tropicalis MYA-3404
Source: Gene Ontology annotations
Aspect: molecular function
Evidence codes: IEA electronic annotation

Genes annotated directly (1):
- LAT1: enables, IEA

GO term: dihydrolipoyllysine-residue acetyltransferase activity
Catalysis of the reaction: N(6)-[(R)-dihydrolipoyl]-L-lysyl-[protein] + acetyl-CoA = N(6)-[(R)-S(8)-acetyldihydrolipoyl]-L-lysyl-[protein] + CoA.
Identifier: GO:0004742
Synonyms: dihydrolipoamide S-acetyltransferase activity
Parent terms: is a S-acetyltransferase activity; is a catalytic activity, acting on a protein
